Transcription factor: OSR2 (odd-skipped related transciption factor 2)
Species: Homo sapiens
Database: ChEA3 tissue library, all tissues
Content: genes co-expressed with the factor in samples of this tissue

Co-expressed genes (300):
ADAM33, FBLN1, TWIST2, CEMIP, PODN, MRGPRF, RECK, FBLN2, ADGRA2, CD248, TNFRSF11B, ACKR4, C1R, FBLN5, VASN, MXRA8, IGFBP4, SVEP1, IGFBP6, SLIT3, ADM, BDKRB2, PCOLCE, PDGFRB, CPZ,
KANK2, DCN, C1S, PSG5, COL16A1, EFEMP2, QSOX1, MFAP4, MRC2, MMP2, PAMR1, EVA1B, EHD2, COL6A2, CYBRD1, NFATC4, ADGRD1, DDR2, PRRX2, SOD3, GAS6, COL6A1, PTGIS, TIMP2, MYLK,
CCDC80, MKX, FSTL1, EMILIN1, COL1A1, LOXL1, NBL1, LAMB2, TMEM119, LRP1, ADAMTS2, LAYN, PARVA, MXRA5, CREB3L1, TBX5, MASP1, IRAG1, TWSG1, LAMA4, MYL9, COL12A1, ISLR, USP53, FKBP9,
LTBP4, PTK7, EVC, LGALS1, PCDHGA12, GAS1, HEG1, A4GALT, THBS2, LAMC1, RARG, DRAM1, SH3PXD2A, GDF10, SELENOM, HOXA11, CD81, CTSK, THY1, GLT8D2, MYO1C, RCN3, WNT5A, THBS1, CCBE1,
CITED2, GREM1, TBX3, COPZ2, EXT1, STC2, PTGFR, ZCCHC24, LIMA1, RRAS, CLMP, PDGFRA, ADAMTS1, RHBDF1, SSC5D, TWIST1, COL1A2, WNT2, LAMA2, ANGPTL2, CDH11, PTX3, PRSS12, NID2, COLEC12,
LOX, CAVIN1, PLPP3, TGFB1I1, TRAM2, SH2D4A, FBN1, SERPINH1, DKK1, FGF7, PCDHGB5, ALDH1L2, FRMD6, COL5A1, HSPA2, VEGFC, IL1R1, ELN, CYB5R3, LPAR1, GPR176, SNX33, IGFBP5, TRIOBP, PRRX1,
MME, SYDE1, MYOF, CRTAP, TBX18, CD151, FAM114A1, TAGLN, TCF21, AHRR, BAG2, TMTC1, LRP10, HDLBP, FKBP10, AC000078.5, SOCS5, LIMS2, SNX9, CYTH3, CNOT12, NID1, SCARF2, RAB3IL1, MEGF6,
LMNA, OSR1, COL6A3, LAMB1, LTBP2, KDELR3, C1orf210, TSPAN9, OAF, COL15A1, CCDC71L, RPS6KA2, MARVELD1, EPAS1, VGLL3, TNS3, TPM4, SORBS3, ANTXR1, WNT5B, B3GNT9, ABL1, RBPMS, PDLIM7, KIRREL1,
IRS1, TBC1D2B, TPM2, CHRM2, NGF, ATP2B4, NFIX, FAM20C, GPRC5C, RPL28, TBX2, PPIC, SDF4, TEAD3, SRPX, RASL11A, THSD4, ZHX3, LOXL2, SEC61A1, ARHGEF17, C11orf24, SERPING1, FMOD, ATP8B2,
AEBP1, NIBAN2, CHPF2, NTN4, PMP22, MFGE8, MXD4, SULF1, CDC42EP2, TNS2, FOXF2, RHOC, DAB2, LMOD1, RAB11FIP5, NDST1, JDP2, AKT1S1, IL6ST, SHOX2, TAX1BP3, METRNL, CALU, TSPAN4, OSMR,
CKAP4, CCN1, PXDC1, SNAI2, MYO1D, RNH1, CALD1, H6PD, IFITM3, PHLDA3, BCL9L, TRAM1, IER5L, GNA11, ARHGAP10, NUCB1, ADCY3, CTIF, SLC39A13, TLN2, RAB35, MVP, COL3A1, CRIM1, PSG10P,
COL5A2, LRRN4CL, CALHM2, SNED1, DENND2B, PDCD1LG2, GPX8, MGAT4B, CAPNS1, GNG12, TNXB, OLFML1, SIM1, C1orf198, DPP4, PDZRN3, PXDN, SLC2A10, TMEM214, FLNA, RBBP8NL, LZTS2, LATS2, CLDN11, SPINDOC
